Kinase: BTK (Bruton tyrosine kinase)
Species: Homo sapiens
Database: KEA3, PhosD.All library
Content: substrates predicted by PhosD

Predicted substrates (796):
TEK, YY1, IKBKE, TNK2, WRN, KCNH2, EEF2K, UBQLN4, WASF1, CRKL, NF1, BAIAP2L1, S100A4, SMURF1, PTPRZ1, ARHGEF2, NEDD9, ANKRD11, PRMT2, ACTN2, RALY, TCERG1, SPTBN1, PSMC5, GSK3B,
MAPK8IP2, RNPS1, STAT6, ABI1, MAP3K10, PPP2R1A, SRSF10, ABL1, SYK, CDK1, ITCH, LCP1, FYB1, RBM41, VRK2, BACH1, RAD23A, ITSN2, KPNA2, RBFOX2, PLD1, PER1, ZFAND6, RYR2, GRK2,
CREB1, CTNNBL1, S100A9, TNIK, STAP2, AGAP2, TDP2, PPP2R5A, IL27RA, ZDHHC17, PTPN6, CBLB, HIVEP3, ZBTB25, TGM2, TBK1, SMAD3, PLEKHA4, PRKCA, MAPK1, ARHGEF12, RASGRP3, RPS6KA1, TCF12, NEDD8,
STK24, ELAVL1, AURKA, L1CAM, FYN, UHRF2, NCK2, PIK3R1, ATF6, LRRK1, SPTAN1, RELB, HNRNPM, CDK8, ACTN1, EBI3, RAD54L, IGF2BP2, POLDIP3, SOCS1, SNX9, FN1, ZEB1, DMC1, UPF3B,
PRKCI, PKN1, KSR2, PLK1, SRPK2, SNRNP70, SMURF2, PSPC1, CSNK2A1, NBN, SH3KBP1, PRPF40A, IPO9, PACSIN2, CEBPD, EPB41L5, TIAL1, VASP, RPS6KA3, CD19, PRKCQ, HNRNPA1, ICAM1, CDC7, BARD1,
CHD8, VCAM1, CETN1, TP53BP2, XBP1, PPP2R5B, HNRNPH3, KLF1, GTF2H1, MAPK15, TP63, IRS1, PAK2, PLXNB1, FRS2, LYL1, STK38, PSTPIP1, STAT5A, ENAH, SNAP25, STIP1, FHL2, ITK, CAMK2G,
UBB, PCBP1, DHX9, ABI3, BRAF, ZNF219, BMAL1, PACSIN3, ROCK2, DDX5, CHEK1, HRNR, IRAK1, HNRNPH2, IL2RB, UBL4A, CSNK1A1, MAPK9, RBM42, STK36, EGFR, HES6, JUN, KRIT1, PAK1,
MAPK8, SUMO2, RAF1, VAV1, ERCC3, CREM, CHD3, EZR, LASP1, CETN2, KHDRBS2, STAP1, USP9X, PDGFRB, CSTF2, TEC, BMPR2, CDK4, SH2D3C, PLA2G4A, JAK2, ZNF329, SNRPA, NFE2, UBD,
CD7, TAL1, APBB1, WBP4, CTTN, DEAF1, PRKCD, CNOT9, MAPK10, PRMT3, CEBPA, TGFBR1, FLNB, TRIB3, GAB2, LCP2, NEBL, PPP2R5D, IRF7, SKIC2, WASL, STK26, CLTC, TSC2, IKZF4,
WIPF1, SH2D4A, RGS3, BLNK, PRKDC, RUNX2, MTPN, PPP2R3A, IGF2BP1, JUP, TBP, CSNK1G1, NCOA3, KLF2, KAT5, PPP2R1B, RUVBL2, ZC3H13, GIT2, HCK, FGR, IKZF2, CTTNBP2, SF1, RPS6KA4,
MCM7, GIT1, HNRNPD, TRIP12, MAP3K1, ATF4, ATP5F1B, POLB, DHX30, LEMD3, RET, MAPKAPK5, PIK3R3, STAT5B, CD2, PPP1R10, ROBO4, EPAS1, IRS4, SF3B1, SMARCC2, NCOA1, ZNF596, ZEB2, TRA2B,
MYLK2, CDK6, FHL1, WWOX, CLOCK, FNBP1, ANK3, EVL, PPP1R12B, DDX1, BTK, SREBF1, DYRK1A, ECT2, PRKACA, TP53, PRKACG, SRSF6, ZNF83, UHRF1, MAP3K4, KHDRBS3, DLG3, GRK5, SRSF2,
IL4R, WIPF2, KDR, DHX15, MBNL1, FCHSD2, ANKRD28, SQSTM1, IL2RG, PIM1, SMARCAD1, INPP5D, SNRNP200, IKBKB, HNRNPC, MCM3AP, FLNA, RAD54B, ILK, EIF4A3, PTK2, NFKB2, PSMD1, CREB3L3, WT1,
SMG1, ZNF446, SHANK3, CWC22, SRPK3, HNRNPA2B1, MITF, HAND2, RNF31, NEDD4L, CDKN2C, SCYL2, NEK2, DLG4, ZNF384, VSIR, CCM2, MAPK14, DCUN1D1, WASF2, RPS6KB1, KAT2B, CDK15, KSR1, CBLC,
ACVR1B, ZBTB3, INSR, SRGAP2, G3BP2, NCKIPSD, UBR5, SMARCC1, KLF5, RBM10, PIK3AP1, HECW2, XPO1, CTSD, ARID1A, CIB1, HLTF, NLK, MID1, RIOK2, ACIN1, RELA, PDGFRA, LPP, PCBP2,
DLG2, RAD51D, HNRNPA0, CDK7, PLAG1, PRKCB, SUMO3, SUMO1, CDK9, SMARCA4, ZBTB16, RAVER1, SMAD7, CASK, RPTOR, CAND1, TBX5, RCVRN, PTPRG, STAT3, ZFAND5, IFNAR1, TCF3, TNKS2, PPP2R5E,
ZNF397, RBMX, ISL1, BCL3, PSMD2, SMAD4, ARRDC2, SCAND1, JAK3, HTT, PLCG1, MYOD1, HAND1, RBM7, CAMK4, DGCR8, CKAP5, CBX4, NFATC2, CAB39, STK25, PGC, SRCAP, ATR, BLM,
AURKB, CD28, CD79A, CACNB2, CHUK, MYCN, JDP2, WWP1, TRIP10, SH2D2A, YAP1, ATF3, EWSR1, SREBF2, SPTA1, IGSF8, PLCB1, NFIC, TRA2A, SRPK1, PECAM1, PTPN11, BLK, JUND, FCGR2B,
BIN1, ZNF24, NTRK3, NFATC4, PRP4K, TRIP6, SRSF4, PSMC6, SRSF7, CDKN2B, MAP3K7, CTCF, TRIP13, PLK3, NOTCH4, SMAD6, MAPK3, ABCA1, RYK, PRKACB, DYRK1B, SMAD5, RASA1, KPNB1, BAG3,
MDC1, HNRNPH1, CHEK2, MAP2K2, NOXA1, ISG15, MAP2K1, ARRDC1, FGFR1, LATS1, MAPKAPK2, SHC1, LIMK1, HMGB1, APC, IQGAP1, ZMYND11, SMAD1, ZNF638, CIP2A, MTOR, EPB41L3, FGFR4, SRC, PRKAA2,
ZBTB7A, FLNC, PRDM4, LRRK2, MKNK1, MAP2K4, HCLS1, NFATC3, ANKLE2, EP400, MAFK, DMRTA1, STK11, PSMC2, PEX1, AKAP13, MAP2K7, RABGEF1, ITGB4, MAGI1, MAP2K6, HNRNPK, ARHGAP9, SGK1, GRB2,
CEBPB, PIK3CA, RIOK1, RYR1, NXF1, JUNB, SART3, RBM39, MAPK8IP1, SRSF3, TFE3, WEE1, FGFR2, GAS7, MAX, BCAR1, PPP1R12C, WNK1, CAMK1D, SF3A1, REL, IRF3, PEX6, DAAM1, PER2,
RUNX3, RPS24, DDX3Y, ATF2, NFE2L2, FHL3, SUMO4, CHD4, RPS3, FOS, PLAGL1, PIN1, EIF2AK2, PLAGL2, LYN, PRKD1, SOS1, DHX8, NFKB1, GHR, WAS, MAPK12, MECOM, TDRD9, MAGI2,
SLMAP, SF3A2, SH2D1A, PTPRJ, ATF1, CBL, JAK1, HNRNPL, IL6R, CSNK1D, RAD51C, RUVBL1, OTUD1, QKI, CSK, MAP3K2, NOTCH1, STAT1, U2AF2, UBE3A, VAV2, G3BP1, ASAP1, RAD51, PABPC1,
CD22, PTPRB, VCP, HIF1A, SUV39H1, BCAR3, CRK, KAT2A, NCAPD2, SNAP23, ALK, LCK, KLF11, CTNNB1, SNX33, ASB2, SNTB1, CAPN2, RPS6KA2, DOK1, AKT1, EIF4B, SLAMF1, LARP7, EPOR,
ERBB4, PRKCZ, USP5, TGFBR2, SHANK1, SIK1, ALYREF, CSNK1E, DDX4, DDX17, RBM15, SREK1, ARHGEF6, HUNK, IBTK, KLF4, STK38L, GAB1, CAMKK2, CBX8, MAP3K14, MAFA, MET, SORBS3, CAMK1,
RPS6KB2, DOCK9, ELP3, HIPK3, PKMYT1, ZBTB7B, ASB3, HCFC1, NFKBIB, PRKN, MYC, MAPK6, PLCG2, VAV3, SRSF5, RBM8A, KHDRBS1, PPP2R3B, HNRNPF, SNAI1, PPP1R8, IL6ST, CCAR1, LATS2, NXPE4,
AFG3L2, CIRBP, ATF7, ATM, NAV1, RAB11FIP5, ARRB1, RECQL5, CSNK1G2, RBPJ, ID4, RBMY1F, MATR3, PTBP1, MALT1, CDK11A, PTPRK, SMAD2, GSK3A, WWP2, LIFR, CDKN2A, DDX3X, ZNF212, TES,
CDK2, SUZ12, GRAP2, FMR1, PTPN4, DOCK4, DLG1, MKNK2, ZNF512B, CILK1, PTPN13, FUS, SYNCRIP, CSNK2A2, CPSF6, ERBB2, TAF15, UPF3A, CAPN1, SRSF1, PTPRS, NEDD4, HNRNPR, ZNF8, MAP3K3,
RBM4, SOCS7, CDK16, PTPN14, PPP2R5C, PXN, SRSF9, PPP1R13L, CFTR, MARK4, NCK1, PTK2B, SLC25A12, ARRB2, NIN, PTPN21, PACSIN1, SP1, ITSN1, KIT, IKZF3, SETD2, CDK12, DNM2, GRB10,
HIPK2, CD79B, PTPRO, PIK3R2, SMARCA2, PRDM16, DAB2, DGKH, KCNJ12, SNTA1, AKAP1, RBM22, SAFB, NFKBIA, DAPK1, ARHGEF7, UBQLN1, TRRAP, MAP4K1, RUNX1, DCC, NUFIP1, MTREX, RANBP3, TGFB1I1,
HTATSF1, EPB41, ERBB3, NMI, OTUB1, RECQL4, DAPP1, ZHX1, BMX, REST, RFC4, TP73, PRKCE, SH2B2, MORF4L1, PDPK1, ATF6B, IL7R, SFPQ, PPIE, XRCC3
